Organism: Sus scrofa
Source: Gene Ontology annotations
Aspect: cellular component
Evidence codes: IBA biological aspect of ancestor; IEA electronic annotation

Genes annotated directly (2):
- ERMN (ermin): is active in, IBA | located in, IEA
- KCNA1 (potassium voltage-gated channel subfamily A member 1): is active in, IBA | located in, IEA

Genes annotated directly: located in, IEA (4):
- CNTNAP1 (contactin associated protein 1)
- MAG (myelin associated glycoprotein)
- SPTAN1 (spectrin alpha, non-erythrocytic 1)
- SPTBN4 (spectrin beta, non-erythrocytic 4)

GO term: paranode region of axon
An axon part that is located adjacent to the nodes of Ranvier and surrounded by lateral loop portions of myelin sheath.
Identifier: GO:0033270
Synonyms: paranode
Parent terms: is a cellular anatomical structure; part of main axon
